GO term: gonadotropin hormone-releasing hormone activity
Species: Xenopus laevis
Database: Gene Ontology annotations
Description: The action characteristic of gonadotropin hormone-releasing hormone (GnRH), any of a family of decapeptide amide hormones that are released by the hypothalamus in response to neural and/or chemical stimuli. In at least mammals, upon receptor binding, GnRH causes the release of follicle-stimulating hormone (FSH) and luteinizing hormone (LH) by the anterior pituitary.
Identifier: GO:0005183
Synonyms: GnRH activity; gonadotrophin hormone-releasing hormone activity; LH/FSH-RF; LHRH activity; luteinizing hormone-releasing factor activity; luteinizing hormone-releasing hormone activity
Parent terms: is a hormone activity
Aspect: molecular function
Evidence codes: IEA electronic annotation

Genes annotated directly (1):
- gnrh1.L (gonadotropin releasing hormone 1 L homeolog): enables, IEA
